microRNA set: bone morphogenesis (GO:0060349)
Species: Mus musculus
Database: miEAA, GO Annotations indirect mature

microRNAs (58):
- mmu-miR-466p-5p
- mmu-miR-200b-3p
- mmu-miR-466f-5p
- mmu-miR-362-5p
- mmu-miR-155-5p
- mmu-miR-329-3p
- mmu-miR-494-3p
- mmu-miR-466a-5p
- mmu-miR-410-3p
- mmu-miR-99b-5p
- mmu-miR-466d-5p
- mmu-miR-338-3p
- mmu-miR-301b-3p
- mmu-miR-200a-3p
- mmu-miR-1198-5p
- mmu-miR-145b
- mmu-miR-466j
- mmu-miR-511-3p
- mmu-miR-466m-5p
- mmu-miR-466e-5p
- mmu-miR-344d-3p
- mmu-miR-466i-5p
- mmu-miR-141-3p
- mmu-miR-344e-3p
- mmu-miR-15a-5p
- mmu-miR-466n-5p
- mmu-miR-340-5p
- mmu-miR-181a-5p
- mmu-miR-362-3p
- mmu-miR-124-3p
- mmu-miR-669m-5p
- mmu-miR-466h-5p
- mmu-miR-466k
- mmu-miR-615-5p
- mmu-miR-466i-3p
- mmu-miR-684
- mmu-miR-712-5p
- mmu-miR-183-5p
- mmu-miR-297a-5p
- mmu-miR-539-5p
- mmu-miR-706
- mmu-miR-1187
- mmu-miR-758-3p
- mmu-miR-99a-5p
- mmu-miR-411-5p
- mmu-miR-34b-5p
- mmu-miR-100-5p
- mmu-miR-17-5p
- mmu-miR-34a-5p
- mmu-miR-3062-5p
- mmu-miR-466f
- mmu-miR-297b-5p
- mmu-miR-19a-3p
- mmu-miR-3059-5p
- mmu-miR-30e-5p
- mmu-miR-297c-5p
- mmu-miR-466l-5p
- mmu-miR-466q
